Organism: Homo sapiens
Source: ChEA3 tissue library, all tissues
Content: genes co-expressed with the factor in samples of this tissue

Co-expressed genes (300):
RP11-584P21.4, RP11-381E24.4, AMD1P4, RP11-382D8.3, RP5-837M10.1, CLNK, RDH13, ZNF674, RP6-159A1.2, CTD-2102P23.1, TSSK3, TRIM49C, POU5F1P6, RP11-556O9.4, AC007256.5, RPL31P58, AL365181.1, RPSAP75, STAG3L2, RIMKLBP1, RFPL4B, STK31, RP11-119F7.3, HOXD1, YWHAEP7,
RBM46, AC000041.10, RP11-432M8.8, DELEC1, DCAF4L1, TRIM49D1, TRIM53CP, SSU72L6, RP11-542C16.2, TRIM43, RP11-366M4.19, WDR87, RP11-432M8.11, SHCBP1L, SSU72L4, CCDC178, FRG2B, DDX4, FRG2C, SPO11, TRIM51BP, SBF2, TRIM43B, RP11-77K12.1, RP11-290L7.5,
PHF24, MDGA2, NEUROD6, RPS3AP53, XRCC1, TRIM49D2, GS1-393G12.13, PRR23D1, SSU72L5, HADHAP1, TRIM53AP, SLC4A8, MRPL40, C1DP2, TPTE2P5, TRIM49B, SSU72L2, VPS37D, TDRD6, TXNP6, CTA-331F8.1, AC073135.3, RP11-432M8.17, RP11-341D18.2, SLC22A14,
C1DP4, KDM4E, RP11-795H16.2, U2AF1, KLHL35, STX8, TMEM42, RNF113B, NFIB, SLC51A, PRR23D2, CCT6P4, TRIM43CP, NDST4, WHAMMP2, DAZL, ATP5MF-PTCD1, NF1P9, BCL7A, TEX15, RGS7, NDUFAF5, TRIM49, OPCML, ZCWPW1,
SNRPD2P1, RPSAP73, ZFP1, SYCP1, RPL35AP32, RP1-217P22.2, ADAMTS3, GALR1, SPATA22, CTAGE14P, ZNF333, TDRD9, SMC1B, PRR20C, GTPBP8, PTCH1, TECTA, EIF4A2P2, AC004381.6, URAHP, LLPH, OLA1P1, HERC5, USP31, FRG2,
OTUB2, EPHX3, RPL23AP94, BOC, EPHA7, PSMA8, ZNF534, LIN7A, RP11-321E2.13, STON1, CTC-425K20.1, ADAMTS7P4, C14orf39, TEX13D, RP11-507K12.1, OR7E14P, RBM4, EN1, VIT, NUAK2, CPEB1, RAD51AP2, MAGEB2, RP4-775C13.1, SLC24A2,
PRPH2, SPMIP9, STXBP6, RPL14P3, PPP1R3D, ZNF415, KLF2P1, EID3, AC006026.1, ASB6, KLHL14, RBMY1A1, RFPL1, RP11-196I18.3, ZNF705G, AC006994.1, NPAS3, ZSCAN9, GBX2, NOX1, RP11-631M6.2, EHMT1, IFTAP, CATSPERT, KIFBP,
AC006987.6, RPL30, JMJD4, MATR3, PLA2G1B, HAS1, CASTOR1, RP11-686G8.1, RPL7AP8, XPR1, PIWIL4, NME5, MAB21L3, FAM90A25P, RPS25, NUTM2HP, PITHD1, RNF212, TNKS, RASL10B, GSTZ1, HSF2, TEX11, LYPD4, EMC3-AS1,
PROS1, SYT6, IRX1, NKX6-1, ANKRD26, HNRNPA1P6, RP11-903H12.5, CPA2, NUP188, TIMM29, AFDN, HDHD2, FAM216A, PSMD10, CNN1, RP11-296A16.1, REG3G, AC003080.4, GDF11, GPR157, RPL39P5, DCAF12L1, C5orf47, HES4, ZNF705A,
C1orf52, CHADL, RP11-554D14.4, PKIG, KCNV2, MOV10L1, RP11-231P20.6, RP11-206P5.2, ZIM3, TUBBP10, TMPRSS4, PRMT8, VENTXP3, MUSTN1, CELA3A, HDGFL1, TSPYL3, DZIP3, RP11-846F4.6, CTAGE9, ONECUT1, RPL37, HES5, PBDC1, FIGLA,
AMER2, PRRG1, THBS3, SLC25A31, TRIM53BP, NKAP, ZNF589, ARL4D, AXDND1, ZNF480, SYS1-DBNDD2, ARID2, ZMYND12, ZHX1-C8orf76, ANKRD31, CTC-250P20.2, ZC3H11A, KIF9, HSD17B7, CSNK2A3, SPG7, RORB, NPEPPS, ABHD6, ZSCAN32,
WI2-89927D4.1, MAGEB16, MEX3D, SETP21, RAB28P5, ZBED5, FAM171A1, SULT1C2, SMAD5, OTUD1, TOPAZ1, RNPS1, MTND2P32, E2F3P1, REG1A, MPHOSPH6, DHX40P1, PGM5, ANHX, NPM2, CDH7, CLNS1A, SCRT1, RP11-432B6.3, ACTR5

Transcription factor: PTF1A (pancreas associated transcription factor 1a)
